GO term: sympathetic neuron projection guidance
Species: Bos taurus
Database: Gene Ontology annotations
Description: The process in which the migration of a sympathetic neuron projection is directed to a specific target site in response to a combination of attractive and repulsive cues.
Identifier: GO:0097491
Synonyms: sympathetic neuron process guidance; sympathetic neuron protrusion guidance; sympathetic neuronal cell projection guidance
Parent terms: is a neuron projection guidance
Aspect: biological process
Evidence codes: IEA electronic annotation

Genes annotated directly (1):
- NRP2 (neuropilin 2): involved in, IEA
